# PMC6547541-13059 2019 1713 MOESM2 ESM.xlsx-PageRank DN-Unnamed 69

Organism: Homo sapiens
Source: Enrichr library Rummagene signatures
Set type: gene sets mined from supplementary tables of open-access papers
Resource: https://rummagene.com/

Labelled down (49):
HSF1, IRF6, IRF7, MAF1, MECP2, NFKBIB, NOS1, OTX1, P2RY1, PDPK1, PDPK2P, PIM1, PINK1, PLA2G10, PLA2G1B, PRDM16, PROX1, PTK2B, PTPN22, RBPJ, RHOG, RNF40, RNF41, RTF1, RUVBL2,
SALL2, SATB1, SCRT1, SCRT2, SFPQ, SIX3, SNRNP70, SPRED2, SRPK1, SRSF9, STK16, TEAD4, TFAM, TNFRSF1B, TNFSF13, TNIP2, TRIM24, TSKU, VARS2, WDR5, XRCC6, ZBTB16, ZFHX3, ZNF219

Study: PMC6547541
